# alpha-heterochromatin

Organism: Drosophila melanogaster
Source: Gene Ontology annotations
Aspect: cellular component
Evidence codes: IDA direct assay

A small, compact region of heterochromatin located in the middle of the polytene chromosome chromocenter, which undergoes little or no replication during polytenization.

Genes annotated directly (1):
- Orc2 (Origin recognition complex subunit 2): located in, IDA PMID:9363940

Identifier: GO:0005723
Parent terms: is a pericentric heterochromatin; part of polytene chromosome chromocenter
